Organism: Canis lupus familiaris
Source: Gene Ontology annotations
Aspect: molecular function
Evidence codes: IEA electronic annotation

Genes annotated directly (1):
- AOAH: enables, IEA

GO term: acyloxyacyl hydrolase activity
Catalysis of the reaction: 3-(acyloxy)acyl group of bacterial toxin = 3-hydroxyacyl group of bacterial toxin + a fatty acid.
Identifier: GO:0050528
Parent terms: is a carboxylic ester hydrolase activity
